# extraembryonic endoderm

Organism: Mus musculus
Source: Alliance of Genome Resources curated wild-type expression
Aspect: anatomical structure

Genes expressed here (58):
- Ablim1 (actin-binding LIM protein 1): (TS09, RNA in situ) PMID:20487527
- Anxa7 (annexin A7): (TS07, immunohistochemistry) PMID:15819996
- Arf4 (ARF GTPase 4): (TS13, knock-in reporter) PMID:24586199
- Bcs1l (BCS1 homolog, ubiquinol-cytochrome c reductase complex chaperone): (TS10, immunohistochemistry) PMID:17049929
- Ccnd3 (cyclin D3): (TS11, immunohistochemistry) PMID:15367660
- Cited2 (Cbp/p300-interacting transactivator, with Glu/Asp-rich carboxy-terminal domain, 2): (TS10, RNA in situ) PMID:9533950
- Col4a1 (collagen, type IV, alpha 1): (TS11, RNA in situ) PMID:15895400
- Cubn (cubilin): (TS15, immunohistochemistry) PMID:14983511; (TS12, immunohistochemistry) PMID:14983511; 1 more
- Cyp26a1 (cytochrome P450, family 26, subfamily a, polypeptide 1): (TS11, RNA in situ) PMID:9250660; (TS09, RNA in situ) PMID:9250660; 3 more
- Dnmt1 (DNA methyltransferase 1): (TS11, immunohistochemistry) PMID:8896980
- Emb (embigin): (TS10, RNA in situ) PMID:10328927
- Epo (erythropoietin): (TS08, immunohistochemistry)
- Epor (erythropoietin receptor): (TS08, immunohistochemistry)
- Fgfr4 (fibroblast growth factor receptor 4): (TS11, RNA in situ) PMID:14517998
- Fn1 (fibronectin 1): (TS11, immunohistochemistry) PMID:8937746
- Foxa2 (forkhead box A2): (TS09, immunohistochemistry) PMID:27292645; (TS08, immunohistochemistry) PMID:27292645; 2 more
- Gata4 (GATA binding protein 4): (TS07, RNA in situ) PMID:8455608; (TS09, immunohistochemistry) PMID:27292645; 3 more
- Gba1 (glucosylceramidase beta 1): (TS07, RNA in situ) PMID:11749048
- Gja1 (gap junction protein, alpha 1): (TS10, immunohistochemistry) PMID:1315676
- Gtf2ird1 (general transcription factor II I repeat domain-containing 1): (TS08, immunohistochemistry) PMID:12971990; (TS09, immunohistochemistry) PMID:12971990
- H19 (H19, imprinted maternally expressed transcript): (TS11, RNA in situ) PMID:10926768; (TS09, RNA in situ) PMID:1811930; 2 more
- Hand1 (heart and neural crest derivatives expressed 1): (TS11, RNA in situ) PMID:10393122
- Hand2 (heart and neural crest derivatives expressed 2): (TS11, RNA in situ) PMID:10393122
- Hnf4a (hepatic nuclear factor 4, alpha): (TS13, immunohistochemistry) PMID:18400219
- Hnrnpl (heterogeneous nuclear ribonucleoprotein L): (TS13, immunohistochemistry) PMID:37148985
- Hspg2 (perlecan (heparan sulfate proteoglycan 2)): (TS11, RNA in situ) PMID:15895400
- Id3 (inhibitor of DNA binding 3): (TS07, RNA in situ) PMID:8989524; (TS09, RNA in situ) PMID:8989524
- Igf2 (insulin-like growth factor 2): (TS12, RNA in situ) PMID:40920635
- Igf2r (insulin-like growth factor 2 receptor): (TS09, knock-in reporter) PMID:9076684
- Il17rd (interleukin 17 receptor D): (TS09, RNA in situ) PMID:11960706
- Itga7 (integrin alpha 7): (TS08, immunohistochemistry) PMID:17287250
- Lama1 (laminin, alpha 1): (TS11, RNA in situ) PMID:15895400
- Lamb1 (laminin B1): (TS11, RNA in situ) PMID:15895400
- Lin28a (lin-28 homolog A): (TS11, immunohistochemistry) PMID:14643679; (TS11, immunohistochemistry) PMID:19038789; 1 more
- Lrp2 (low density lipoprotein receptor-related protein 2): (TS13, immunohistochemistry) PMID:14983511; (TS15, immunohistochemistry) PMID:14983511
- Lztr1 (leucine-zipper-like transcriptional regulator, 1): (TS09, RNA in situ) PMID:14613977
- Msx1 (msh homeobox 1): (TS15, RNA in situ) PMID:10518547
- Nid2 (nidogen 2): (TS11, RNA in situ) PMID:15895400
- Pcsk5 (proprotein convertase subtilisin/kexin type 5): (TS11, RNA in situ) PMID:8698813
- Pdgfra (platelet derived growth factor receptor, alpha polypeptide): (TS09, immunohistochemistry) PMID:9199674
- Podxl (podocalyxin-like): (TS11, immunohistochemistry) PMID:15701716
- Pou5f1 (POU domain, class 5, transcription factor 1): (TS13, immunohistochemistry) PMID:18213575
- Prdm4 (PR domain containing 4): (TS09, RNA in situ) PMID:23918801
- Pth1r (parathyroid hormone 1 receptor): (TS09, immunohistochemistry) PMID:10330492
- Rara (retinoic acid receptor, alpha): (TS09, RNA in situ) PMID:9097025; (TS11, RNA in situ) PMID:9097025
- Rcn2 (reticulocalbin 2): (TS09, immunohistochemistry) PMID:20080709
- Rnf128 (ring finger protein 128): (TS11, RNA in situ) PMID:12435366; (TS09, RNA in situ) PMID:12435366; 1 more
- Runx1 (runt related transcription factor 1): (TS13, knock-in reporter) PMID:28322735; (TS13, knock-in reporter) PMID:24632399
- Spry2 (sprouty RTK signaling antagonist 2): (TS09, RNA in situ) PMID:11960706
- Srf (serum response factor): (TS09, immunohistochemistry) PMID:9799237; (TS11, immunohistochemistry) PMID:9799237
- T (brachyury, T-box transcription factor T): (TS11, immunohistochemistry) PMID:16835439
- Tbx3 (T-box 3): (TS11, RNA in situ) PMID:8853987
- Tjp1 (tight junction protein 1): (TS11, immunohistochemistry) PMID:18172007
- Tjp2 (tight junction protein 2): (TS11, immunohistochemistry) PMID:18172007
- Tjp3 (tight junction protein 3): (TS11, immunohistochemistry) PMID:18172007
- Tpbg (trophoblast glycoprotein): (TS08, immunohistochemistry) PMID:15977177
- Trp53 (transformation related protein 53): (TS09, immunohistochemistry) PMID:12972599
- Vegfa (vascular endothelial growth factor A): (TS10, RNA in situ) PMID:7647376

Further genes annotated to more specific terms (291):
Acta1, Acta2, Actc1, Acvr1, Acvr1b, Adamts9, Adgre1, Aff1, Afp, Ahctf1, Ahnak, Airn, AL023051, Aldh1a2, Amn, Amot, Apob, Apoc2, Apoe, Arhgef16, Arid3b, Arl8b, Ate1, Atp6v0a1, Atp6v0a2,
Atp6v0a4, Atp6v0c, Becn1, Bmp2, Bmp6, Bmp7, Bmpr2, Brpf1, Ccdc134, Ccdc47, Ccn2, Cd34, Cd38, Cd44, Cdh1, Cdh3, Cdkn1a, Cdkn1c, Cdx1, Ceacam1, Cer1, Cfc1, Chst15, Cited1, Cldn7,
Cnbp, Col4a2, Cpgi5563, Cpn1, Creb3l3, Cstb, Cthrc1, Ctnnb1, Ctsd, Ctsz, Cxcr4, Dab2, Dag1, Ddx11, Derl1, Derl2, Dhh, Dkk1, Dll4, Dmbt1, Dnmt3a, Dot1l, Dpp4, Dppa3, Dsp,
Eda, Eea1, Eem1, Emilin1, Emilin2, Enpp2, Eomes, Epcam, Esx1, Evx1, Ext1, Ezh2, F2, F3, Fgf2, Fgf3, Fgf5, Fgf8, Fgfr1, Flcn, Flvcr1, Fosl1, Foxa1, Foxa3, Foxj1,
Foxj3, Foxk1, Foxs1, Fst, Fut4, Gata6, Ggt1, Gkn2, Gpr137b, Gpx3, Gpx4, Gsc, Hbb-y, Hhex, Hnf1b, Hoxb5, Hspa1a, Huwe1, Id1, Ifitm3, Igf1r, Ihh, Ins2, Ipp, Itga6,
Jade1, Kazn, Kdm5c, Kif4, Kit, Klb, Krt19, Krt8, Lama2, Lama3, Lamb2, Lamc1, Lamc2, Lamp1, Lamp2, Lamtor1, Lcp1, Ldlrap1, Lef1, Lefty1, Lgals2, Lhx1, Lpar1, Lrp1, Lrpap1,
Macf1, Magea10, Magea2, Magea4, Magea6, Magea8, Mageb1, Mageb16, Mageb18, Mageb3, Mageb4, Mageb5, Maged1, Maged2, Magee1, Magee2, Mageh1, Magel2, Map1lc3b, Meg3, Minpp1, Mir106a, Mir17, Mixl1, Mki67,
Mmp9, Mmrn2, Mogat2, Mpg, Mrc1, Msx2, Mt1, Mttp, Mtus1, Myc, Nid1, Nodal, Nr5a2, Otx2, Pam16, Pdgfa, Pdgfb, Pdgfrb, Pdpn, Pecam1, Peg10, Pepf, Pfpl, Phlda2, Pkd2,
Pla2g12b, Plac1, Plcg1, Pls1, Pls3, Pofut2, Prdm1, Procr, Ptma, Ptprs, Qki, Rapgef2, Rbm47, Reep6, Rela, Rhbdf1, Rhox5, Ric8a, Rif1, Rpn1, Rps28, Rybp, S100g, Sall4, Samd1,
Scarb1, Selenos, Serpina1, Serpine1, Sfrp1, Sfrp5, Sgk1, Sgpl1, Slc20a1, Slc22a3, Slc2a1, Slc2a2, Slc2a3, Slc34a2, Slc38a1, Slc38a2, Slc38a4, Slc39a4, Slc39a5, Slc39a8, Slc40a1, Smad1, Smad2, Smad3, Smad4,
Smad9, Smarca4, Smoc2, Snai1, Snrk, Sox17, Sox7, Sparc, Spink1, Srgn, Stab1, Stra6, T8219b01, Tcf7, Tcirg1, Tcp1, Tdh, Tes, Tet1, Tet2, Tet3, Tfrc, Tgm2, Thbd, Tle3,
Tmed2, Tmprss2, Tnrc6a, Trim71, Tsc22d1, Ttr, Ubr4, Vav1, Vcam1, Vcl, Vil1, Vps26a, Wnt2b, Wnt3, Xist, Yap1

Identifier: EMAPA:16052
Parent terms: is a endoderm; part of extraembryonic component
Child terms with annotated genes: parietal endoderm (90); extraembryonic visceral endoderm (155); yolk sac endoderm (164)
